SOD2
Homo sapiens, miEAA, miRTarBase mature

microRNAs (256):
hsa-miR-301b-5p, hsa-miR-5191, hsa-miR-23c, hsa-miR-6859-5p, hsa-miR-1263, hsa-miR-4302, hsa-miR-376b-5p, hsa-miR-23b-3p, hsa-miR-4272, hsa-miR-4662a-5p, hsa-miR-3916, hsa-miR-6871-5p, hsa-miR-1911-3p, hsa-miR-524-5p, hsa-miR-7162-3p, hsa-miR-577, hsa-miR-7-5p, hsa-miR-548p, hsa-miR-409-5p, hsa-miR-6509-5p, hsa-miR-6731-3p, hsa-miR-3123, hsa-miR-1252-3p, hsa-miR-3120-3p, hsa-miR-4752,
hsa-miR-4765, hsa-miR-526b-3p, hsa-miR-502-3p, hsa-miR-4516, hsa-miR-6826-5p, hsa-miR-7843-5p, hsa-miR-490-5p, hsa-miR-329-3p, hsa-miR-885-5p, hsa-miR-6804-3p, hsa-miR-5192, hsa-miR-4695-3p, hsa-miR-1179, hsa-miR-4424, hsa-miR-4709-5p, hsa-miR-548x-5p, hsa-miR-892c-5p, hsa-miR-633, hsa-miR-6878-5p, hsa-miR-185-5p, hsa-miR-6515-3p, hsa-miR-5681b, hsa-miR-211-5p, hsa-miR-4668-5p, hsa-miR-301a-5p,
hsa-miR-3690, hsa-miR-1343-3p, hsa-miR-6771-3p, hsa-miR-500a-3p, hsa-miR-3190-3p, hsa-miR-339-5p, hsa-miR-561-5p, hsa-miR-527, hsa-miR-603, hsa-miR-483-3p, hsa-miR-583, hsa-miR-106b-5p, hsa-miR-3130-3p, hsa-let-7f-5p, hsa-miR-8485, hsa-miR-3148, hsa-miR-186-3p, hsa-miR-3646, hsa-miR-501-3p, hsa-miR-519d-3p, hsa-miR-3941, hsa-miR-202-3p, hsa-miR-1302, hsa-miR-200b-5p, hsa-miR-30c-1-3p,
hsa-miR-759, hsa-miR-6783-3p, hsa-miR-4638-3p, hsa-miR-17-3p, hsa-miR-222-3p, hsa-miR-212-3p, hsa-miR-4742-5p, hsa-miR-17-5p, hsa-miR-505-3p, hsa-miR-5590-3p, hsa-miR-142-5p, hsa-miR-6780b-3p, hsa-miR-548as-3p, hsa-let-7c-5p, hsa-miR-6124, hsa-miR-204-5p, hsa-miR-6861-3p, hsa-miR-7847-3p, hsa-miR-6077, hsa-miR-3159, hsa-miR-548ap-3p, hsa-miR-544a, hsa-miR-4476, hsa-miR-875-5p, hsa-miR-6879-5p,
hsa-miR-6833-5p, hsa-miR-331-5p, hsa-miR-513b-5p, hsa-miR-506-5p, hsa-miR-450b-3p, hsa-miR-4531, hsa-miR-614, hsa-miR-23a-3p, hsa-miR-3125, hsa-miR-7159-5p, hsa-miR-5189-3p, hsa-miR-4474-5p, hsa-miR-4482-3p, hsa-miR-6849-5p, hsa-miR-545-3p, hsa-miR-145-3p, hsa-miR-362-3p, hsa-miR-4282, hsa-miR-5006-3p, hsa-miR-4644, hsa-miR-4445-3p, hsa-miR-377-3p, hsa-miR-93-5p, hsa-miR-1265, hsa-miR-3659,
hsa-miR-6788-5p, hsa-miR-4325, hsa-miR-4803, hsa-miR-4500, hsa-miR-548g-5p, hsa-miR-6735-5p, hsa-miR-6873-5p, hsa-miR-6832-3p, hsa-miR-200a-5p, hsa-miR-539-5p, hsa-miR-6758-3p, hsa-miR-2116-3p, hsa-miR-421, hsa-miR-130a-5p, hsa-miR-638, hsa-miR-199b-3p, hsa-miR-425-5p, hsa-miR-548aa, hsa-miR-6757-5p, hsa-miR-6861-5p, hsa-miR-4433b-5p, hsa-miR-4434, hsa-miR-764, hsa-miR-3129-5p, hsa-miR-1287-5p,
hsa-miR-3671, hsa-miR-1236-5p, hsa-miR-670-3p, hsa-miR-3944-5p, hsa-miR-4714-3p, hsa-miR-4755-5p, hsa-miR-410-3p, hsa-miR-4458, hsa-miR-125b-1-3p, hsa-miR-342-3p, hsa-miR-3135b, hsa-miR-197-3p, hsa-miR-3611, hsa-miR-4495, hsa-miR-6508-5p, hsa-miR-6730-5p, hsa-miR-106a-5p, hsa-miR-5586-3p, hsa-miR-222-5p, hsa-miR-623, hsa-miR-7159-3p, hsa-miR-4678, hsa-miR-4646-3p, hsa-miR-183-3p, hsa-let-7g-5p,
hsa-miR-4657, hsa-miR-4698, hsa-miR-8080, hsa-miR-5689, hsa-miR-10a-3p, hsa-let-7i-5p, hsa-miR-4306, hsa-miR-4446-5p, hsa-miR-1252-5p, hsa-miR-4289, hsa-miR-4266, hsa-miR-30c-2-3p, hsa-miR-4632-5p, hsa-miR-4491, hsa-miR-4764-5p, hsa-miR-4433a-3p, hsa-miR-30a-5p, hsa-miR-3605-5p, hsa-miR-150-3p, hsa-miR-203a-3p, hsa-miR-548aj-5p, hsa-miR-671-5p, hsa-miR-3914, hsa-miR-8085, hsa-miR-20b-5p,
hsa-miR-4254, hsa-miR-3681-5p, hsa-miR-376c-5p, hsa-miR-199a-3p, hsa-miR-9500, hsa-miR-4436b-3p, hsa-miR-4713-3p, hsa-miR-5683, hsa-miR-651-3p, hsa-miR-6749-3p, hsa-miR-98-5p, hsa-miR-4298, hsa-miR-503-3p, hsa-miR-4738-3p, hsa-let-7d-5p, hsa-miR-4780, hsa-miR-551b-5p, hsa-miR-181c-3p, hsa-miR-20a-5p, hsa-miR-769-3p, hsa-miR-552-3p, hsa-miR-8067, hsa-miR-6717-5p, hsa-miR-6876-5p, hsa-let-7b-5p,
hsa-miR-340-5p, hsa-miR-146a-3p, hsa-miR-593-3p, hsa-miR-519d-5p, hsa-miR-644a, hsa-miR-936, hsa-miR-6731-5p, hsa-miR-144-5p, hsa-miR-1285-5p, hsa-miR-4789-3p, hsa-miR-9-5p, hsa-miR-6753-5p, hsa-miR-6892-5p, hsa-miR-4684-3p, hsa-miR-6816-3p, hsa-miR-518a-5p, hsa-miR-3121-3p, hsa-miR-520d-5p, hsa-miR-1283, hsa-miR-548t-3p, hsa-miR-5703, hsa-miR-610, hsa-miR-4786-3p, hsa-let-7a-5p, hsa-miR-8053,
hsa-miR-4793-3p, hsa-miR-7977, hsa-let-7e-5p, hsa-miR-5591-3p, hsa-miR-6888-5p, hsa-miR-3144-3p
